Organism: Homo sapiens
Source: Enrichr library PFOCR Pathways 2023
Set type: genes read from a pathway figure of a published paper
Resource: https://pfocr.wikipathways.org/

Genes (9):
FOXP2, CPM, NR3C1, MAGEA4, MT4, ARRDC3, H2-OA, HLA-DOA, FKBP10

Gene list: PMC4748411 F4
Study: PMC4748411
